gga-miR-6551-3p
Gallus gallus, miRDB v6.0

Method: targets predicted by MirTarget, scored from 50 to 100; a score above 80 is most likely real

Predicted targets, score 80 to 90 (48):
- ATF6B (activating transcription factor 6 beta)
- B3GAT1 (beta-1,3-glucuronyltransferase 1)
- CAPN5 (calpain 5)
- CCDC28A (coiled-coil domain containing 28A)
- CHD1L (chromodomain helicase DNA binding protein 1 like)
- EDEM3 (ER degradation enhancing alpha-mannosidase like protein 3)
- EPCAM (epithelial cell adhesion molecule)
- EPHB2 (EPH receptor B2)
- EPM2A (epilepsy, progressive myoclonus type 2A, Lafora disease (laforin))
- FAM60A (family with sequence similarity 60 member A)
- GDE1 (glycerophosphodiester phosphodiesterase 1)
- GNS (glucosamine (N-acetyl)-6-sulfatase)
- HAL (histidine ammonia-lyase)
- HIC2 (hypermethylated in cancer 2)
- JAKMIP3 (Janus kinase and microtubule interacting protein 3)
- KDF1 (keratinocyte differentiation factor 1)
- KIF2A (kinesin heavy chain member 2A)
- KLHL18 (kelch like family member 18)
- LAMC2 (laminin subunit gamma 2)
- LOC100859691 (uncharacterized LOC100859691)
- LPO (lactoperoxidase)
- MAFK (MAF bZIP transcription factor K)
- MAPKAP1 (mitogen-activated protein kinase associated protein 1)
- MMEL1 (membrane metallo-endopeptidase-like 1)
- MYO1C (myosin IC)
- PCSK7 (proprotein convertase subtilisin/kexin type 7)
- PDE7A (phosphodiesterase 7A)
- PGAP4 (post-GPI attachment to proteins GalNAc transferase 4)
- PHC3 (polyhomeotic homolog 3)
- PHF21A (PHD finger protein 21A)
- PLEKHD1 (pleckstrin homology and coiled-coil domain containing D1)
- PLPPR5 (phospholipid phosphatase related 5)
- PLXNA1 (plexin A1)
- RALBP1 (ralA binding protein 1)
- RD3 (retinal degeneration 3)
- RFLNA (refilin A)
- RIMS3 (regulating synaptic membrane exocytosis 3)
- RMDN2 (regulator of microtubule dynamics 2)
- SLC45A3 (solute carrier family 45 member 3)
- SMIM12 (small integral membrane protein 12)
- SMIM15 (small integral membrane protein 15)
- SUV39H2 (suppressor of variegation 3-9 homolog 2)
- TBX5 (T-box 5)
- TENM1 (teneurin transmembrane protein 1)
- TUBB1 (tubulin beta 1 class VI)
- VSNL1 (visinin like 1)
- WBP2NL (WBP2 N-terminal like)
- YWHAG (tyrosine 3-monooxygenase/tryptophan 5-monooxygenase activation protein gamma)

Predicted targets, score 90 to 100 (15):
DGKD GNAO1 GPR146 JMJD1C KCNK16 LYPD6 MYRIP OGT TBL1XR1 TMCC2 ZFP91 ZNF106 ZNF236 ZNF532 ZSWIM6

Transcript models since retired from RefSeq, score 80 or more (55):
- XM_001233671
- XM_004935191
- XM_004935194
- XM_004935336
- XM_004942368
- XM_004942371
- XM_015273257
- XM_015274672
- XM_015277399
- XM_015277475
- XM_015278191
- XM_015279322
- XM_015279837
- XM_015282415
- XM_015283710
- XM_015283865
- XM_015286093
- XM_015287106
- XM_015287107
- XM_015287398
- XM_015288100
- XM_015289012
- XM_015289015
- XM_015289870
- XM_015289871
- XM_015291426
- XM_015291427
- XM_015292484
- XM_015293909
- XM_015294155
- XM_015294156
- XM_015294830
- XM_015294832
- XM_015295744
- XM_015295745
- XM_015295836
- XM_015295837
- XM_015296375
- XM_015296456
- XM_015297488
- XM_015297491
- XM_015297840
- XM_015297923
- XM_015297926
- XM_015297927
- XM_015297928
- XM_015299072
- XM_015299073
- XM_015299075
- XM_015299077
- XM_015299078
- XM_015299079
- XM_015299089
- XM_015299090
- XM_424021
